# Osteoblasts, Kidney

Organism: Homo sapiens
Source: singleCellBase
Tissue: Kidney

Markers, PMID 33162821 (6):
COL3A1, DCN, FN1, IBSP, LUM, SFRP4

Papers: Identification of a novel cancer stem cell subpopulation that promotes progression of Human fatal renal cell carcinoma by single-cell RNA-seq analysis
